Organism: Mus musculus
Source: Alliance of Genome Resources disease annotations
Evidence codes: IEA electronic annotation

Associated genes (1):
- Rpl3l (ribosomal protein L3-like): implicated via orthology, IEA based on RPL3L (Hsa)

Disease: dilated cardiomyopathy 2D
A dilated cardiomyopathy that is characterized by neonatal onset of severe cardiomyopathy, with rapid progression to cardiac decompensation and death unless the patient undergoes heart transplantation and that has material basis in homozygous or compound heterozygous mutation in the RPL3L gene on chromosome 16p13.
Identifier: DOID:0081160
Synonyms: CMD2D
Parent terms: is a autosomal recessive disease; is a dilated cardiomyopathy
